Gene list: alzheimer disease
Organism: Homo sapiens
Source: Enrichr library OMIM Disease
Set type: genes associated with a disease
Resource: http://www.omim.org/downloads

Genes (26):
- A2M (alpha-2-macroglobulin)
- ABCA7 (ATP binding cassette subfamily A member 7)
- ACE (angiotensin I converting enzyme)
- AD10 (Alzheimer disease-10)
- AD11 (Alzheimer disease-11)
- AD12 (Alzheimer disease 12)
- AD13 (Alzheimer disease-13)
- AD14 (Alzheimer disease 14)
- AD15 (Alzheimer disease-15)
- AD16 (Alzheimer disease 16)
- AD5 (Alzheimer disease 5)
- AD6 (Alzheimer disease 6)
- AD7 (Alzheimer disease 7)
- AD8 (Alzheimer disease 8)
- APBB2 (amyloid beta precursor protein binding family B member 2)
- APOE (apolipoprotein E)
- APP (amyloid beta precursor protein)
- BLMH (bleomycin hydrolase)
- HFE (homeostatic iron regulator)
- MPO (myeloperoxidase)
- NOS3 (nitric oxide synthase 3)
- PAXIP1 (PAX interacting protein 1)
- PLAU (plasminogen activator, urokinase)
- PSEN1 (presenilin 1)
- PSEN2 (presenilin 2)
- SORL1 (sortilin related receptor 1)
